Organism: Homo sapiens
Source: ChEA3 tissue library, heart
Content: genes co-expressed with the factor in samples of this tissue

Co-expressed genes (300):
DDX28, ZBTB42, INPP5J, ZNF511, RP11-293B20.2, LAD1, TIGD3, PPM1J, B3GALT4, DMPK, ZNF784, CRIP3, ATG4D, CTD-2576F9.1, HDHD5, SHISA4, ZNF865, HAPLN2, TMEM121B, UQCC4, NOC2LP1, NRTN, RNF5, MTFP1, AP000350.10,
RP5-1187M17.10, SLX9, C16orf86, ABTB2, TMEM186, GTPBP6, IGSF21, HMBS, MRPS26, COMTD1, FLOT1, RP11-599B13.6, MRPL54, MRPL12, DMAC2, MRPS34, TMEM120A, PTGES2, COA4, MRPL34, FBXL15, NUDT16L1, PLEKHB1, RPP25L, PACSIN1,
MCRS1, PITX3, ZNF787, SYNGR1, MRPL10, POMGNT2, RNF208, BCKDK, TMEM201, EMC6, PPP5C, SARS2, PPP1R26, TRAP1, UBL4A, TIMM10, FIZ1, SMYD5, TEKT3, HINT2, DCXR, TUSC2, MRM1, TMEM203, ABCG4,
FAM131C, LYPD2, BCL7B, GCAT, TIMM17B, CDIP1, COL23A1, ZNF219, C20orf202, NAPSB, ZBED10P, HSPB2-C11orf52, SPEF1, TUBB4B, PPP1R3F, POP7, KYAT1, DOHH, MPND, CTC-435M10.3, CCDC106, APBB1, LMO1, PRADC1, CIAO2B,
SNRPN, AURKAIP1, ZBTB22, MACROD1, SPATA24, ESRRB, MRPS18A, DSCAML1, POLR2I, CRACR2B, MRPS12, MRPL38, ACRBP, MRPL16, TMED1, ENSAP2, GTPBP3, CCDC107, SDHAF1, SLC16A11, ASB13, C8orf82, DNPEP, MIGA2, NDUFS3,
EXOSC7, ARRB2, PSMB6, RANGRF, SLC16A5, REPIN1, ERAL1, PORCN, OXLD1, ISOC2, DUTP6, CLTB, TST, JMJD7, ENO1P1, FPGS, MRPL58, IGLV6-57, TSPAN18, POLRMT, ZNF853, ACADS, SHISA8, DOK7, EEF1A2,
UCP2, MCAT, RAB20, LRRC73, KCNQ4, RP11-492D6.3, FBXW4, CYC1, ZNF768, PAM16, MAF1, SCRN2, FOXO4, SRCIN1, DCTPP1, PMPCA, C6orf136, RP11-666A20.3, EEFSEC, CFAP77, JPH2, SNRPC, MTCO1P22, RAMP1, XTBD1,
FRAT1, RTN4IP1, PTPRCAP, SRF, FBRSL1, PPIF, THAP4, SYNDIG1, AKAP3, CIAPIN1, EBP, PDCD2L, VPREB3, WASHC1, NDUFS8, TCAP, MRPL2, CCDC51, UQCRFS1P1, IGSF8, POU2AF3, PNMT, LRRC20, FAHD2B, C22orf31,
DHPS, DCAF15, SYS1-DBNDD2, FAM241B, SLC25A11, TAF6, CLPP, TSR2, ARHGDIG, ENDOG, RILP, DYNC2I2, LIN7B, FO538757.1, MRPL28, CCER2, MDH2, CSDC2, PROB1, SYT7, CHCHD2, ALDH4A1, RAB4A, PCIF1, PDXP,
LSM10, MED25, SNN, MPV17L2, THAP11, MRPS18B, TMEM31, DUSP8P1, ANTKMT, EXOSC5, SLC35A4, NAXE, SURF1, PRR5-ARHGAP8, TEAD2, ARHGEF10L, TUBA4A, PCP2, TMEM53, SLC33A2, DUSP13B, PRX, NR0B2, PARL, DNAJB5,
TMEM160, PCBP4, ECSIT, TTBK1, ITPK1, TMEM74B, SNRNP25, KCNH2, B4GAT1, BORCS6, IGKV3D-11, SURF2, SYN1, RSAD1, DHRS7B, NTN1, TACO1, TRPC2, FUT7, COXFA4, GADD45GIP1, SELENOW, TMEM177, GLI4, TENT5B,
ICAM3, TBC1D25, PLEKHF1, NR2F6, C16orf96, COASY, KCNJ4, LCMT1, IGKV1-39, CD79A, LRRC47, DAMA-236L13.20, ATP5MC1, TUFM, DPH2, RASGEF1C, UNG, UQCRH, CYSTM1, SMIM20, ACTR1B, FBXW5, IDH3G, CHMP2A, GATB

Transcription factor: SPDEF (SAM pointed domain containing ETS transcription factor)
